# ORC3 (origin recognition complex subunit 3)

Organism: Saccharomyces cerevisiae
Source: TFLink, small-scale evidence

Targets (28):
- ANT1 (Ant1p): chromatin immunoprecipitation assay,electrophoretic mobility shift assay,tag visualisation by enzyme assay,western blot [Yeastract]; PMID 24170807, 12071844, 30073202
- YJL218W (acetyltransferase): chromatin immunoprecipitation assay,northern blot [Yeastract]; PMID 24170807, 9774671, 30073202
- SPS19 (2,4-dienoyl-CoA reductase (NADPH)): array technology/partial DNA sequence identification by hybridization,northern blot,reverse transcription pcr,tag visualisation by enzyme assay [Yeastract]; PMID 19583587, 25355315, 10589836, 9774671, 17551510, 24170807 and 2 more
- POT1 (acetyl-CoA C-acyltransferase): array technology/partial DNA sequence identification by hybridization,chromatin immunoprecipitation assay,electrophoretic mobility shift assay,northern blot,reverse transcription pcr,western blot [Yeastract]; PMID 19056732, 25355315, 8972187, 9774671, 12071844, 30073202 and 5 more
- PEX25 (Pex25p): array technology/partial DNA sequence identification by hybridization,electrophoretic mobility shift assay [Yeastract]; PMID 17551510, 24170807, 12709061
- FOX2 (bifunctional hydroxyacyl-CoA dehydrogenase/enoyl-CoA hydratase FOX2): array technology/partial DNA sequence identification by hybridization,chromatin immunoprecipitation assay,northern blot,reverse transcription pcr [Yeastract]; PMID 19056732, 25355315, 9774671, 30073202, 17551510, 24170807 and 1 more
- EEB1 (medium-chain fatty acid ethyl ester synthase/esterase): array technology/partial DNA sequence identification by hybridization,chromatin immunoprecipitation assay,northern blot [Yeastract]; PMID 24170807, 17551510, 30073202, 9774671
- PIP2 (oleate-activated transcription factor PIP2): array technology/partial DNA sequence identification by hybridization,chromatin immunoprecipitation assay,northern blot [Yeastract]; PMID 9774671, 30073202, 23088601, 17551510, 24170807, 18285336
- FAA2 (medium-chain fatty acid-CoA ligase FAA2): array technology/partial DNA sequence identification by hybridization,chromatin immunoprecipitation array,chromatin immunoprecipitation assay,reverse transcription pcr [Yeastract]; PMID 25355315, 15343339, 30073202, 17551510, 24170807, 20139423
- PEX11 (Pex11p): chromatin immunoprecipitation assay,northern blot [Yeastract]; PMID 24170807, 18285336, 30073202, 9774671
- DCI1 (putative dodecenoyl-CoA isomerase DCI1): array technology/partial DNA sequence identification by hybridization,northern blot [Yeastract]; PMID 17551510, 24170807, 9774671
- SMK1 (mitogen-activated protein kinase SMK1): reverse transcription pcr [Yeastract]; PMID 19583587, 24170807
- CTA1 (catalase A): array technology/partial DNA sequence identification by hybridization,chromatin immunoprecipitation array,chromatin immunoprecipitation assay,footprinting,northern blot,reverse transcription pcr,tag visualisation by enzyme assay,western blot [Yeastract]; PMID 25355315, 8972187, 9774671, 15343339, 12071844, 30073202 and 5 more
- INO1 (inositol-3-phosphate synthase INO1): array technology/partial DNA sequence identification by hybridization,chromatin immunoprecipitation assay,electrophoretic mobility shift assay [Yeastract]; PMID 10403405, 17551510, 24170807, 30073202
- PXA2 (ATP-binding cassette long-chain fatty acid transporter PXA2): array technology/partial DNA sequence identification by hybridization,reverse transcription pcr [Yeastract]; PMID 17551510, 28321934, 24170807
- UBA2 (E1 ubiquitin-activating protein UBA2): array technology/partial DNA sequence identification by hybridization,chromatin immunoprecipitation assay,northern blot [Yeastract]; PMID 9774671, 30073202, 23088601, 17551510, 24170807, 18285336
- PDR1 (drug-responsive transcription factor PDR1): chromatin immunoprecipitation assay,electrophoretic mobility shift assay,tag visualisation by enzyme assay,western blot [Yeastract]; PMID 24170807, 12071844, 30073202
- PTK1 (putative serine/threonine protein kinase PTK1): array technology/partial DNA sequence identification by hybridization,chromatin immunoprecipitation assay,electrophoretic mobility shift assay,northern blot,reverse transcription pcr,western blot [Yeastract]; PMID 19056732, 25355315, 8972187, 9774671, 12071844, 30073202 and 5 more
- IFA38 (ketoreductase): chromatin immunoprecipitation assay,northern blot [Yeastract]; PMID 24170807, 9774671, 30073202
- IZH2 (PAQR-type receptor): array technology/partial DNA sequence identification by hybridization,chromatin immunoprecipitation assay,northern blot [Yeastract]; PMID 9774671, 20385592, 30073202, 24170807, 18285336
- CRC1 (carnitine:acyl carnitine antiporter): chromatin immunoprecipitation assay,northern blot [Yeastract]; PMID 24170807, 18285336, 30073202, 9774671
- ECI1 (dodecenoyl-CoA isomerase): array technology/partial DNA sequence identification by hybridization,chromatin immunoprecipitation assay,northern blot [Yeastract]; PMID 9774671, 18285336, 24170807, 17551510
- SPS18 (Sps18p): reverse transcription pcr,tag visualisation by enzyme assay [Yeastract]; PMID 19583587, 24170807
- TES1 (palmitoyl-CoA hydrolase): array technology/partial DNA sequence identification by hybridization,chromatin immunoprecipitation assay,northern blot [Yeastract]; PMID 24170807, 9774671, 30073202, 17551510
- QDR1 (multidrug transporter): chromatin immunoprecipitation array,chromatin immunoprecipitation assay,northern blot [Yeastract]; PMID 15343339, 9774671, 18285336, 24170807
- POX1 (acyl-CoA oxidase): array technology/partial DNA sequence identification by hybridization,chromatin immunoprecipitation assay,electrophoretic mobility shift assay,northern blot,reverse transcription pcr [Yeastract]; PMID 25355315, 8972187, 9774671, 30073202, 17551510, 8662598 and 4 more
- CIT1 (citrate (Si)-synthase CIT1): northern blot [Yeastract]; PMID 9774671, 24170807
- PXA1 (ATP-binding cassette long-chain fatty acid transporter PXA1): array technology/partial DNA sequence identification by hybridization,reverse transcription pcr [Yeastract]; PMID 17551510, 28321934, 24170807
